Integrin alpha-4 (ITGA4)
Therapeutic Target Database, successful target

Gene: ITGA4
Synonyms: Very late antigen 4; VLA4 subunit alpha; VLA-4 subunit alpha; VLA-4; Integrin alphaIV; Integrin alpha4; Integrin alpha-IV; CD49d; CD49 antigenlike family member D; CD49 antigen-like family member D
Class: Integrin
Function: Integrins alpha-4/beta-1 (VLA-4) and alpha-4/beta-7 are receptors for fibronectin. They recognize one or more domains within the alternatively spliced CS-1 and CS-5 regions of fibronectin. They are also receptors for VCAM1. Integrin alpha-4/beta-1 recognizes the sequence Q-I-D-S in VCAM1. Integrin alpha-4/beta-7 is also a receptor for MADCAM1. It recognizes the sequence L-D-T in MADCAM1. On activated endothelial cells integrin VLA-4 triggers homotypic aggregation for most VLA-4-positive leukocyte cell lines. It may also participate in cytolytic T-cell interactions with target cells. ITGA4:ITGB1 binds to fractalkine (CX3CL1) and may act as its coreceptor in CX3CR1-dependent fractalkine signaling. ITGA4:ITGB1 binds to PLA2G2A via a site (site 2) which is distinct from the classical ligand-binding site (site 1) and this induces integrin conformational changes and enhanced ligand binding to site 1.

Drugs by highest clinical status
Approved: Antegren; Natalizumab; Vedolizmab (antagonist)
Phase 3: PB006
Phase 2: BIO-1211 (antagonist); AMG-181 (inhibitor); Senktide (inhibitor); GSK683699 (binder)
Phase 1: ELND-002 (antagonist); ELND-004 (inhibitor); PTG-100 (antagonist)
Investigative: CT301 (antagonist); ASP-2002 (antagonist)
